Disease: acute myocarditis
Species: Mus musculus
Database: Rat Genome Database disease ontology annotations
Identifier: DOID:3951
Parent terms: is a myocarditis
Child terms with annotated genes: septic myocarditis (1)
Evidence codes: IDA direct assay; IEP expression pattern; IMP mutant phenotype; ISO sequence orthology

Genes annotated directly (3):
- Cd274 (CD274 antigen): IEP PMID:17434153
- Cd40 (CD40 antigen): ISO PMID:9495297
- Pdcd1 (programmed cell death 1): severity, IMP PMID:17434153 | treatment, IDA PMID:17434153

Further genes annotated to more specific terms (1):
Prkaa2
